edar
Homo sapiens, Harmonizome dataset GeneRIF Biological Term Annotations

ectodysplasin A receptor. This gene encodes a member of the tumor necrosis factor receptor family. The encoded transmembrane protein is a receptor for the soluble ligand ectodysplasin A, and can activate the nuclear factor-kappaB, JNK, and caspase-independent cell death pathways. It is required for the development of hair, teeth, and other ectodermal derivatives. Mutations in this gene result in autosomal dominant and recessive forms of hypohidrotic ectodermal dysplasia. [provided by RefSeq, Jul 2008] (NCBI Entrez Gene Database, 10913)

Set type: biological term
Association: gene-biological term associations from literature-supported statements describing functions of genes
Measurement: association by literature curation

Genes (7):
EDA EDA2R EDAR EDARADD MAP3K7 TAB2 TRAF6
